# negative regulation of receptor signaling pathway via JAK-STAT (GO:0046426)

Organism: Homo sapiens
Source: miEAA, GO Annotations mature

microRNAs (1):
- hsa-miR-9-5p
